GTP-dependent protein kinase activity
Macaca mulatta, Gene Ontology annotations

GTP dependent catalysis of the reaction: ATP + a protein serine/threonine = ADP + protein serine/threonine phosphate.

Identifier: GO:0034211
Parent terms: is a protein serine/threonine kinase activity
Aspect: molecular function
Evidence codes: IEA electronic annotation

Genes annotated directly (1):
- LRRK2 (leucine rich repeat kinase 2): enables, IEA
